Organism: Homo sapiens
Source: miEAA, miRPathDB GO Biological process mature

microRNAs (1):
- hsa-miR-2467-5p

microRNA set: negative regulation of nuclease activity
